# GHSR

Organism: Homo sapiens
Source: miEAA, miRTarBase mature

microRNAs (6):
hsa-miR-26b-5p, hsa-miR-320a-3p, hsa-miR-488-3p, hsa-miR-510-3p, hsa-miR-561-3p, hsa-miR-889-3p
